Organism: Homo sapiens
Source: Enrichr library Reactome Pathways 2024
Set type: genes taking part in a curated pathway
Resource: https://reactome.org/download-data

Genes (35):
NT5C1A, NUDT18, XDH, NUDT1, ENTPD8, ENTPD2, GDA, NUDT15, TYMP, ADPRM, POMP, UPB1, ENTPD3, NUDT16, UPP1, UPP2, ENTPD7, SAMHD1, ENTPD4, ITPA, NUDT5, DPYS, NT5C, NUDT9, ENTPD6,
ENTPD5, NT5M, DPYD, PNP, NT5E, NT5C1B, ENTPD1, NT5C2, DNPH1, AGXT2

Set: Nucleotide Catabolism
